GO term: regulation of Schwann cell migration
Species: Rattus norvegicus
Database: Gene Ontology annotations
Description: Any process that modulates the frequency, rate or extent of Schwann cell migration.
Identifier: GO:1900147
Parent terms: is a regulation of glial cell migration
Regulates: regulates Schwann cell migration
Child terms with annotated genes: negative regulation of Schwann cell migration (3); positive regulation of Schwann cell migration (9); regulation of Schwann cell chemotaxis (1)
Aspect: biological process
Evidence codes: IDA direct assay

Genes annotated directly (1):
- Vim (vimentin): involved in, IDA PMID:22371530

Further genes annotated to more specific terms (12):
Cers2, Grin1, Ptprz1, Mir222, Mir221, Ntm, Mir182, Fubp1, Fas, Lrp1, Fgf9, Tiam1
